Organism: Rattus norvegicus
Source: Rat Genome Database disease ontology annotations
Evidence codes: ISO sequence orthology

Genes annotated directly (2):
- Vegfa (vascular endothelial growth factor A): ISO PMID:15770733
- Serpine1 (serpin family E member 1): susceptibility, ISO PMID:25656775

Disease: ischemic colitis
A colitis caused_by inadequate blood supply to the colon.
Identifier: DOID:0060181
Parent terms: is a colitis; is a vascular disease
